Relations of Homo sapiens OPN3 in MSigDB transcription factor motif sets, through Pathway Commons

OPN3 has its expression controlled by MEF2A; PGR; STAT5A; VSX1.